carnitine transmembrane transporter activity
Sus scrofa, Gene Ontology annotations

Enables the transfer of carnitine across a membrane. Carnitine is a compound that participates in the transfer of acyl groups across the inner mitochondrial membrane.

Identifier: GO:0015226
Synonyms: vitamin Bt transporter activity
Parent terms: is a quaternary ammonium group transmembrane transporter activity; is a modified amino acid transmembrane transporter activity
Child terms with annotated genes: (R)-carnitine transmembrane transporter activity (3)
Aspect: molecular function
Evidence codes: IEA electronic annotation

Genes annotated directly: enables, IEA (4):
SLC16A9, SLC22A16, SLC22A4, SLC22A5

Further genes annotated to more specific terms (2):
SLC22A1, SLC6A14
